rack1
Homo sapiens, Harmonizome dataset GeneRIF Biological Term Annotations

Set type: biological term
Association: gene-biological term associations from literature-supported statements describing functions of genes
Measurement: association by literature curation

Genes (79):
- TNFRSF1A (TNF receptor superfamily member 1A)
- CFTR (CF transmembrane conductance regulator)
- PIK3R6 (phosphoinositide-3-kinase regulatory subunit 6)
- ERN1 (endoplasmic reticulum to nucleus signaling 1)
- BDNF (brain derived neurotrophic factor)
- PPP1R14A (protein phosphatase 1 regulatory inhibitor subunit 14A)
- PTK2 (protein tyrosine kinase 2)
- CISH (cytokine inducible SH2 containing protein)
- KHSRP (KH-type splicing regulatory protein)
- YWHAG (tyrosine 3-monooxygenase/tryptophan 5-monooxygenase activation protein gamma)
- FBXW2 (F-box and WD repeat domain containing 2)
- FERMT3 (FERM domain containing kindlin 3)
- IGF1 (insulin like growth factor 1)
- PRKCB (protein kinase C beta)
- SCPEP1 (serine carboxypeptidase 1)
- SAT2 (spermidine/spermine N1-acetyltransferase family member 2)
- CLEC1B (C-type lectin domain family 1 member B)
- SHH (sonic hedgehog signaling molecule)
- LOC100422561
- SFN (stratifin)
- TST (thiosulfate sulfurtransferase)
- HIF1A (hypoxia inducible factor 1 subunit alpha)
- PRKCE (protein kinase C epsilon)
- ADIPOR1 (adiponectin receptor 1)
- COL1A2 (collagen type I alpha 2 chain)
- SRC (SRC proto-oncogene, non-receptor tyrosine kinase)
- AKT1 (AKT serine/threonine kinase 1)
- ADAM12 (ADAM metallopeptidase domain 12)
- SEPTIN9 (septin 9)
- KCNA5 (potassium voltage-gated channel subfamily A member 5)
- GCM1 (GCM transcription factor 1)
- PER1 (period circadian regulator 1)
- PARK7 (Parkinsonism associated deglycase)
- GSK3B (glycogen synthase kinase 3 beta)
- STXBP4 (syntaxin binding protein 4)
- TGFB1 (transforming growth factor beta 1)
- GNB1 (G protein subunit beta 1)
- KCNA3 (potassium voltage-gated channel subfamily A member 3)
- MCM7 (minichromosome maintenance complex component 7)
- TBXA2R (thromboxane A2 receptor)
- YWHAZ (tyrosine 3-monooxygenase/tryptophan 5-monooxygenase activation protein zeta)
- APP (amyloid beta precursor protein)
- TRPC3 (transient receptor potential cation channel subfamily C member 3)
- ITGB1 (integrin subunit beta 1)
- PRKCA (protein kinase C alpha)
- KCNMA1 (potassium calcium-activated channel subfamily M alpha 1)
- TP63 (tumor protein p63)
- ABL1 (ABL proto-oncogene 1, non-receptor tyrosine kinase)
- BCL2L11 (BCL2 like 11)
- EIF6 (eukaryotic translation initiation factor 6)
- PLEC (plectin)
- RACK1 (receptor for activated C kinase 1)
- SLC9A6 (solute carrier family 9 member A6)
- PXN (paxillin)
- SLC6A3 (solute carrier family 6 member 3)
- SLC9A5 (solute carrier family 9 member A5)
- PDE4D (phosphodiesterase 4D)
- WRN (WRN RecQ like helicase)
- SDC2 (syndecan 2)
- RHOA (ras homolog family member A)
- RAC2 (Rac family small GTPase 2)
- PKD2L1 (polycystin 2 like 1, transient receptor potential cation channel)
- BMPR2 (bone morphogenetic protein receptor type 2)
- SMAD3 (SMAD family member 3)
- VIM (vimentin)
- FLT1 (fms related receptor tyrosine kinase 1)
- EEF1A1 (eukaryotic translation elongation factor 1 alpha 1)
- ARRB1 (arrestin beta 1)
- CDH1 (cadherin 1)
- SAT1 (spermidine/spermine N1-acetyltransferase 1)
- NSMAF (neutral sphingomyelinase activation associated factor)
- IGF1R (insulin like growth factor 1 receptor)
- VHL (von Hippel-Lindau tumor suppressor)
- VEGFA (vascular endothelial growth factor A)
- MAP2K7 (mitogen-activated protein kinase kinase 7)
- ARRB2 (arrestin beta 2)
- NHERF1 (NHERF family PDZ scaffold protein 1)
- PRKCD (protein kinase C delta)
- PRND (prion like protein doppel)
